Organism: Homo sapiens
Source: Alliance of Genome Resources disease annotations
Evidence codes: IAGP association of genotype and phenotype; IEA electronic annotation

Associated genes (1):
- DBT (dihydrolipoamide branched chain transacylase E2): implicated, IAGP | implicated via orthology, IEA based on Dbt (Mmu)

Disease: maple syrup urine disease type II
A maple syrup urine disease that has material basis in homozygous or compound heterozygous mutation in the DBT gene, which encodes a subunit of the branched-chain alpha-keto acid dehydrogenase complex (BCKDC), on chromosome 1p21.
Identifier: DOID:0061207
Synonyms: DBT-RELATED DISORDER; Intermediate Maple Syrup Urine Disease Type 2; Maple Syrup Urine Disease, Type 2; MSUD2
Parent terms: is a autosomal recessive disease; is a maple syrup urine disease
